# Sufentanil citrate

Organism: Homo sapiens
Source: DSigDB
Evidence: ChEMBL activity

Targets (1):
- KDM4A (lysine demethylase 4A): Potency 50118.7 nM
